regulation of lipid storage (GO:0010883)
Drosophila melanogaster, FlyEnrichr library GO Biological Process GeneRIF

Set type: genes linked to the term through PubMed papers that mention both

Genes (10):
- for (foraging)
- Akh (Adipokinetic hormone)
- 192347
- Pvr (PDGF- and VEGF-receptor related)
- sturkopf (sturkopf)
- Marf (Mitochondrial assembly regulatory factor)
- TrpA1 (Transient receptor potential cation channel A1)
- Cds (CDP-diacylglycerol synthase)
- tra2 (transformer 2)
- Jabba (jabba)
